Organism: Dictyostelium discoideum
Source: Gene Ontology annotations
Aspect: molecular function
Evidence codes: IEA electronic annotation; ISS sequence or structural similarity

Genes annotated directly (1):
- pter (phosphotriesterase-related protein): enables, ISS; IEA

GO term: N-acetyltaurine hydrolase activity
Catalysis of the reaction: N-acetyltaurine + H2O = acetate + taurine.
Identifier: GO:0141215
Parent terms: is a hydrolase activity, acting on ester bonds
